Organism: Gallus gallus
Source: Gene Ontology annotations
Aspect: cellular component
Evidence codes: IEA electronic annotation

Genes annotated directly (1):
- GRB2 (growth factor receptor bound protein 2): part of, IEA

GO term: Grb2-EGFR complex
A protein complex that contains the epidermal growth factor receptor (EGFR) and Grb2, and is involved in linking EGFR activation to the p21-Ras pathway.
Identifier: GO:0070436
Parent terms: is a plasma membrane protein complex
